Organism: Homo sapiens
Source: miEAA, NPInter precursor

microRNAs (3):
- hsa-mir-137
- hsa-mir-6766
- hsa-mir-98

microRNA set: NONHSAG053896
